Organism: Drosophila melanogaster
Source: Alliance of Genome Resources disease annotations

Associated genes (6):
- CG8888 (uncharacterized protein): implicated, CEA (P{GD3777}unspecified) PMID:32579612
- dlg1 (discs large 1): implicated, CEA (P{GD4689}unspecified|P{KK109448}unspecified) PMID:32053595; CEA (P{GD4689}unspecified) PMID:32579612
- Fsn (F-box synaptic protein): implicated, CEA (P{GD11383}unspecified|P{KK109448}unspecified) PMID:32053595
- Cbp20 (cap binding protein 20): implicated, CEA (P{GD4689}unspecified|P{KK109448}unspecified) PMID:32053595; CEA (P{KK109448}unspecified) PMID:32579612; CEA (P{GD11383}unspecified|P{KK109448}unspecified) PMID:32053595; 1 more
- Tsf2 (Transferrin 2): implicated, CEA (P{GD2442}unspecified) PMID:32579612
- CG6836 (uncharacterized protein): implicated, CEA (P{KK112485}unspecified) PMID:32579612

Disease: chromosome 3q29 microdeletion syndrome
A chromosomal deletion syndrome that has material basis in deletion of the chromosome 3q29 region.
Identifier: DOID:0060419
Synonyms: 3q29 recurrent deletion; 3q subtelomere deletion syndrome; 3qter deletion; microdeletion 3q29 syndrome
Parent terms: is a chromosomal deletion syndrome; is a intellectual disability; is a Developmental Disabilities
